Organism: Homo sapiens
Source: DSigDB
Evidence: PubChem bioassay activity

Targets (10):
- CYP3A4 (cytochrome P450 family 3 subfamily A member 4): Potency 12.5893 uM
- IL1B (interleukin 1 beta)
- MDM2 (MDM2 proto-oncogene)
- MCL1 (MCL1 apoptosis regulator, BCL2 family member)
- GMNN (geminin DNA replication inhibitor): Potency 3.6626 uM; Potency 4.1095 uM; Potency 15.8489 uM
- RAD54L (RAD54 like): AC50_uM 56.63 uM
- TDP1 (tyrosyl-DNA phosphodiesterase 1): Potency 14.581 uM; Potency 16.3601 uM
- SLC5A7 (solute carrier family 5 member 7)
- POLK (DNA polymerase kappa): Potency 100.0 uM
- MDM4 (MDM4 regulator of p53)

Compound: Prazosin hydrochloride
